# Soat1

Organism: Mus musculus
Source: miEAA, miRTarBase mature

microRNAs (11):
mmu-miR-1195, mmu-miR-149-5p, mmu-miR-24-3p, mmu-miR-3089-5p, mmu-miR-340-3p, mmu-miR-340-5p, mmu-miR-665-3p, mmu-miR-706, mmu-miR-7b-5p, mmu-miR-804, mmu-miR-9-5p
